microfibril
Mus musculus, miEAA, miRPathDB GO Cellular component mature

microRNAs (2):
mmu-miR-3572-3p, mmu-miR-686
